peptidase complex
Rattus norvegicus, Gene Ontology annotations

A protein complex which is capable of peptidase activity.

Identifier: GO:1905368
Synonyms: protease complex
Parent terms: is a catalytic complex
Child terms with annotated genes: SAGA complex (22); m-AAA complex (3); serine-type peptidase complex (26); endopeptidase complex (109)
Aspect: cellular component
Evidence codes: IEA electronic annotation; ISO sequence orthology

Genes annotated directly: part of, IEA; ISO (6):
Dmwd Fap Trim27 Usp1 Usp46 Wdr20

Genes annotated directly: part of, ISO (7):
- Erap1 (endoplasmic reticulum aminopeptidase 1)
- Tpsab1 (tryptase alpha/beta 1)
- Tpsb2 (tryptase beta 2)
- Usp12 (ubiquitin specific peptidase 12)
- Usp12l1 (ubiquitin specific peptidase 12 like 1)
- Usp7 (ubiquitin specific peptidase 7)
- Wdr48 (WD repeat domain 48)

Further genes annotated to more specific terms (134):
Spcs3, Psmd11, Slc10a2, Psmd5, Cradd, Psmc3, Psmd1, Psmb8, Psmb6l1, Supt20hl1, Mbl2, Psmd14, Psmb5, Uchl5, Spg7, Cflar, Psmc5, Atxn7l3, Masp2, Sec11a, Psmd12, Taf9, Psme1, Psme2, Psmb1,
Afg3l2, Casp6, Usp22, Psmb7, Kat2a, Psmb4, Tada2a, Taf10, F2, Supt3h, Psmc6, Psma5, Psmc2, Zfand2a, Psmd7, Plau, Fcnb, Psma7, Adrm1, Spcs1, Eny2, Hspb1, Psme4, F7, Fadd,
Htra2, Supt20hl2, ENSRNOG00000068380, Pigs, Pmpcb, Taf6l, Pmpca, Psmc4, Casp9, Psmd6, Taf5l1, Psma6, Sec11c, Ubqln4, Casp3, LOC100362709, Trrap, Proc, Psmd10, Psma4, Tada3, Casp1, Thbd, Psmb3l2, Arxes1,
Dnajb2, Sgf29, Supt7l, Psmb3, Taf12, Pigk, Prickle1, Casp2, Capns1, Psmd3, Psmd2, Taf6, Psmd13, Psme3, Plaur, F3, Psmb10, Psma3, Cfh, Uqcrc1, Immp1l, C3, Sem1, Immp2l, Psmb2,
Psmb6, Cfi, Afg3l1, Pigt, Pidd1, Pttg1, Psmc1, Gpaa1, Supt20h, Ubr1, Ide, Tada1, ENSRNOG00000070269, Espl1, Psmb11, Pigu, Psmd9, Masp1, Psma2, F10, Psmd8, Psmd4, Psma1, Tada2b, Casp7,
Psma8, Psmb9, F11, Zfand2b, Casp8, Spcs2, Vcp, Capn2, Arxes2
